Organism: Xenopus laevis
Source: Gene Ontology annotations
Aspect: molecular function
Evidence codes: IEA electronic annotation; ISS sequence or structural similarity

Genes annotated directly (3):
- esyt2.L (extended synaptotagmin-like protein 2 L homeolog): enables, ISS
- esyt2.S (extended synaptotagmin-like protein 2 S homeolog): enables, ISS
- rag2.S (recombination activating gene 2 S homeolog): enables, ISS

Genes annotated directly: enables, IEA (90):
- arhgap32.L (Rho GTPase activating protein 32 L homeolog)
- arhgap32.S (Rho GTPase activating protein 32 S homeolog)
- gga1.L (golgi-associated, gamma adaptin ear containing, ARF binding protein 1 L homeolog)
- gga1.S (golgi-associated, gamma adaptin ear containing, ARF binding protein 1 S homeolog)
- gga3.S (golgi-associated, gamma adaptin ear containing, ARF binding protein 3 S homeolog)
- hgs.L (hepatocyte growth factor-regulated tyrosine kinase substrate L homeolog)
- hs1bp3.S (HCLS1 binding protein 3 S homeolog)
- kif16b.L (kinesin family member 16B L homeolog)
- ncf1.L (neutrophil cytosolic factor 1 L homeolog)
- ncf4.L (neutrophil cytosolic factor 4 L homeolog)
- ncf4.S (neutrophil cytosolic factor 4 S homeolog)
- nisch.S (nischarin S homeolog)
- noxo1.2.L (NADPH oxidase organizer 1 gene 2 L homeolog)
- noxo1.L (NADPH oxidase organizer 1 L homeolog)
- pik3c2a.L (phosphatidylinositol-4-phosphate 3-kinase catalytic subunit type 2 alpha L homeolog)
- pik3c2a.S (phosphatidylinositol-4-phosphate 3-kinase catalytic subunit type 2 alpha S homeolog)
- pld1.L (phospholipase D1 L homeolog)
- pld1.S (phospholipase D1 S homeolog)
- pld2.L (phospholipase D2 L homeolog)
- pxdc1.L (PX domain containing 1 L homeolog)
- pxdc1.S (PX domain containing 1 S homeolog)
- pxk.S (PX domain containing serine/threonine kinase S homeolog)
- rps6kc1.L (ribosomal protein S6 kinase, 52kDa, polypeptide 1 L homeolog)
- rps6kc1.S (ribosomal protein S6 kinase, 52kDa, polypeptide 1 S homeolog)
- sgk3.L (serum/glucocorticoid regulated kinase family member 3 L homeolog)
- sgk3.S (serum/glucocorticoid regulated kinase family member 3 S homeolog)
- sh3pxd2a.L (SH3 and PX domains 2A L homeolog)
- sh3pxd2a.S (SH3 and PX domains 2A S homeolog)
- sh3pxd2b.L (SH3 and PX domains 2B L homeolog)
- sh3pxd2b.S (SH3 and PX domains 2B S homeolog)
- snx1.L (sorting nexin 1 L homeolog)
- snx10.L (sorting nexin 10 L homeolog)
- snx10.S (sorting nexin 10 S homeolog)
- snx11.S (sorting nexin 11 S homeolog)
- snx12.L (sorting nexin 12 L homeolog)
- snx12.S (sorting nexin 12 S homeolog)
- snx13.L (sorting nexin 13 L homeolog)
- snx13.S (sorting nexin 13 S homeolog)
- snx14.L (sorting nexin 14 L homeolog)
- snx15.S (sorting nexin 15 S homeolog)
- snx16.L (sorting nexin 16 L homeolog)
- snx16.S (sorting nexin 16 S homeolog)
- snx17.L (sorting nexin 17 L homeolog)
- snx17.S (sorting nexin 17 S homeolog)
- snx18.L (sorting nexin 18 L homeolog)
- snx18.S (sorting nexin 18 S homeolog)
- snx19.S (sorting nexin 19 S homeolog)
- snx2.L (sorting nexin 2 L homeolog)
- snx2.S (sorting nexin 2 S homeolog)
- snx20.L (sorting nexin 20 L homeolog)
- snx21.L (sorting nexin family member 21 L homeolog)
- snx21.S (sorting nexin family member 21 S homeolog)
- snx22.L (sorting nexin 22 L homeolog)
- snx22.S (sorting nexin 22 S homeolog)
- snx24.L (sorting nexin 24 L homeolog)
- snx24.S (sorting nexin 24 S homeolog)
- snx25.L (sorting nexin 25 L homeolog)
- snx27.L (sorting nexin family member 27 L homeolog)
- snx27.S (sorting nexin family member 27 S homeolog)
- snx29.L (sorting nexin 29 L homeolog)
- snx29.S (sorting nexin 29 S homeolog)
- snx3.L (sorting nexin 3 L homeolog)
- snx3.S (sorting nexin 3 S homeolog)
- snx30.L (sorting nexin family member 30 L homeolog)
- snx30.S (sorting nexin family member 30 S homeolog)
- snx31.L (sorting nexin 31 L homeolog)
- snx31.S (sorting nexin 31 S homeolog)
- snx33.L (sorting nexin 33 L homeolog)
- snx33.S (sorting nexin 33 S homeolog)
- snx4.L (sorting nexin 4 L homeolog)
- snx4.S (sorting nexin 4 S homeolog)
- snx5.L (sorting nexin 5 L homeolog)
- snx5.S (sorting nexin 5 S homeolog)
- snx6.L (sorting nexin 6 L homeolog)
- snx6.S (sorting nexin 6 S homeolog)
- snx7.L (sorting nexin 7 L homeolog)
- snx7.S (sorting nexin 7 S homeolog)
- snx8.L (sorting nexin 8 L homeolog)
- snx9.L (sorting nexin 9 L homeolog)
- snx9.S (sorting nexin 9 S homeolog)
- stam.L (signal transducing adaptor molecule L homeolog)
- stam.S (signal transducing adaptor molecule S homeolog)
- stam2.L (signal transducing adaptor molecule 2 L homeolog)
- stam2.S (signal transducing adaptor molecule 2 S homeolog)
- tom1.L (target of myb1 membrane trafficking protein L homeolog)
- tom1.S (target of myb1 membrane trafficking protein S homeolog)
- tom1l1.L (target of myb1 like 1 membrane trafficking protein L homeolog)
- tom1l2.L (target of myb1 like 2 membrane trafficking protein L homeolog)
- zcchc14.S (zinc finger CCHC-type containing 14 S homeolog)
- zcchc2.L (zinc finger, CCHC domain containing 2 L homeolog)

GO term: phosphatidylinositol binding
Binding to an inositol-containing glycerophospholipid, i.e. phosphatidylinositol (PtdIns) and its phosphorylated derivatives.
Identifier: GO:0035091
Synonyms: phosphoinositide binding
Parent terms: is a anion binding
